# USF2 (upstream transcription factor 2, c-fos interacting) (part 7 of 7)

Organism: Homo sapiens
Source: GTRD 20.06
Method: at least one ChIP-seq meta-cluster of the factor in the promoter, -1000 to +100 bp from the transcription start site

Bound genes, continued:
GATA2, OGA, HSD17B12, ENSG00000225857, PDE4DIPP6, ENSG00000251301, ITGB1-DT, ALG3, ZNF271P, IL21R-AS1, FAM174C, PMS2P4, CEBPA, TMPRSS11CP, DCLK3, TAGLN, AC010198.1, DEPDC1, ORAI3, ENSG00000261553, RN7SL363P, SARAF, PPP1R12B, RPS3A, ACSS2,
RTF1, ENSG00000164053, KMT2B, MRPL15, METTL18, ENSG00000237301, YJU2B, WDR75, CARM1, MIR152, TMED1, GATAD2A, DIP2B, SBDSP1, MT3, ENSG00000229498, ENSG00000233352, CLPP, RN7SL444P, BUB1B, TARBP1, AP000892.1, SLC6A19, RIPK1, MED1,
INPP5A, TDP1, UBXN4, VMA21, TTLL7, NAALADL1, WNK4, ZNF845, AC017104.3, ENSG00000261215, GIN1, AP1G2, NUBP1, LINC01635, QSER1, ZNF337, AC006058.3, CLDN14-AS1, GPD2, PPCDC, CARS2, NFATC1, LY6E, ENSG00000233108, NSMCE1-DT,
CCNI2, PRRC2C, ZNF468, MED30, RAD51C, RPS6KA2, MTPN, PLGRKT, GTF2F1, NELFA, ENSG00000281641, LINC00850, ATXN1L, ENSG00000254042, MMP19, AC015967.1, EVPLL, PRRC2B, DAND5, MIR4500HG, ZNF470, SLC43A2, RGL3, PGBD4, NREP,
CD46, ACKR1, ZNF511-PRAP1, DACT3-AS1, THSD1, ADGRF3, AHI1, ID2-AS1, GATD1, SUGCT, ST8SIA4, CRYM, ENSG00000185168, ENSG00000251670, INTS6-AS1, ZBTB21, RASSF10, AC134043.2, FAM86C2P, ALG14, PPP4R4, DTNBP1, ENSG00000259753, TNFSF9, AUNIP,
PRKDC, SIX5, ENSG00000267530, SNORD36C, AC098934.4, TDRD12, SPIDR, LOC124902076, LDB2, ARHGEF2, SAYSD1, CBLC, DHX15, PI4K2A, CREB3, SPDYC, TTC9C, BAZ1A-AS1, MEST, TLE5, SMYD3, ANKS1A, ENSG00000272911, LRP1, MRTFA,
LPGAT1-AS1, COQ7-DT, ENSG00000217862, PDP2, PFDN5, GRID1, DEPTOR, VPS45, LIN28B-AS1, TOGARAM1, SDC4, TNFSF14, ENSG00000223478, PLIN3, TP73, PRKCH, ENSG00000144785, GMPS, ZCRB1, GINS2, LOC100422519, PTPN12, TMT1B, LOC105372435, AGFG2,
STAM2, CPEB2, AC005901.1, ENSG00000205534, SNHG29, YTHDF2, MCRIP1, PIGQ, GOLGA5, DERL1, ENSG00000231856, ENSG00000228432, RN7SL482P, SAP130, PLEKHO1, SAMD12, BOD1L1, SEMA4A, SERP1, ADCY3, CSE1L-DT, TUBB4A, LINC02614, COPB2, MRPS11,
ZNF833P, PRRX2-AS1, MGAT4A, GATB, SNRNP27, SNORD114-28, EFNA1, MCMBP, COX19, AL390816.1, DAD1, CBFB, HSD17B8, NR1H2, TIMP1, RFC4, SLC2A13, WDR45B, CAPN2, C1GALT1, BBIP1, CDC73, STAG1, ZBTB26, C6orf62,
LIAT1, CTTN, RNF187, MYCBPAP, TREX1, ENSG00000272994, ENSG00000231294, ENSG00000272104, RWDD4, PNKP, CHPF2, B3GNT4, ENSG00000237864, VPS26C, GLB1L3, RPL14, ENSG00000280153, PLD2, EEF1AKMT3, CCRL2, ENSG00000203546, TTTY14, REXO2, ENSG00000271298, ZSCAN21,
ENSG00000257303, VAMP4, AC145423.3, ENSG00000271888, ENSG00000275646, PPP4C, OTOAP1, PRMT1, C20orf141, FANCM, DHCR7, PRKAR2B, AC007333.1, PIGO-AS1, ZNF491, CCNI, STK32B, FBXL4, SF3A2, KLHL38, MCOLN3, PSMD11, PRKAB1, MPP2, ENSG00000261130,
RNA5SP55, CIT, CNNM2, THPO, KCNAB1, NDUFAF8, DIAPH2, TECR, VAMP5, VCP, ARL6IP1, ENSG00000223746, ZNF225-AS1, ENSG00000267278, KCNN3, ENSG00000283162, AP2B1, TOM1L1, ENTPD4, CKAP5, IPO7, MIR219A2HG, FHL1, CCDC6, AL162231.2,
LINC01929, LINC01101, ZNF582-DT, SUCLA2, STT3B, CTSB, EPM2A-DT, AC008735.2, MCM2, HLCS, ENSG00000280233, ATP6V1G2, LYN, RPS18, ANAPC5, AL136304.1, CTSH, AGA, CEP55, ENSG00000275198, AL117379.1, RN7SKP205, UBXN2A, ZBTB38, RANGAP1,
AL160408.3, ARRDC3, PDCD6IP, TMEM219, ENSG00000223508, BCS1L, TNFRSF10A-DT, ENSG00000236519, MESP2, SP110, MT-TI, NUDT16L1, TUBA1C, KCNC3, KDM7A, BRSK2, HMGN3-AS1, FMR1-AS1, WASL-DT, CHMP7, SMIM7, MTFMT, TEX19, PIERCE1, VIL1,
ALKBH3-AS1, CCDC191, KIF20A, SLC39A6, DOCK9, MAGED1, AC008063.2, ABHD6, ROMO1, KHNYN, PEX5, AL357127.1, AC007834.1, LOC101928053, OTOP2, CALHM6, NDST3, LARGE1, CYB5R4, CHEK1, FKBP4, MIR338, SENP2, FRG1BP, SEMA6C,
MAN2B2, FPR2, RPL31P11, ENSG00000283467, AC007881.3, CHD6, FLOT1, RBL1, LOC124905092, ENSG00000271099, AMN1-AS1, URI1, AC015795.1, SULF2, HSD17B1, UMPS, SLC25A28, DMWD, KSR1, BX284668.6, E2F1, ESYT1, ENSG00000272762, BAZ1B, KLF2P2,
EXOSC3, RASAL2, FLJ33534, EIF4EBP1, LINC02642, MMRN1, CLCN2, COPE, PRR29, SDHAF1, ALPK2, TRBJ2-4, MSN, PKIB, ZNF175, NINJ2, BUD13-DT, AL022157.1, AC020910.5, AL139120.1, CRIM1, RPL10A, DDX39B-AS1, SATB2, FOXP4,
KLF10, ENSG00000214145, NR4A1, PIK3R4, ENSG00000232983, EPHB3, CCDC24, LNCOC1, CALM2, HYAL3, ZNF354C, POLR2H, EXOSC4, AC009065.1, NAGA, RGCC, ENSG00000271040, CT70, SCG2, FALEC, ELOVL2-AS1, NUBP2, AIPL1, CA1, AL160291.1,
CCDC93, DCAF5, PSMD9, EIF1AY, GTF2I, SKOR2, PSME3IP1, AL133346.1, FKBP8, THAP7-AS1, RAB24, N4BP2, TMEM128, EML1, CENPP, SLC7A9, SNX14, NCAPH, ARHGEF10, EXOSC10, SNHG33, CA5B, URB2, KIF1C, PKIA,
AL590385.1, D2HGDH, FKBP5, NUP85, PAFAH2, PER1, ILF3-DT, ZNF107, AC096649.1, RILPL1, AC067930.3, UBE3A, Z97653.1, AF111167.1, CA12, LINC01145, ZNF354B, ENSG00000258569, SLC5A3, VDR, CCR10, ENSG00000256837, MSL2, TSC22D1-AS1, NDUFB4,
SDR39U1, GGT6, RHBDF2, ENSG00000273331, LOC101929270, LOC93429, WEE2-AS1, HSD11B2, IFNGR1, NOD1, TNFRSF10C, ACYP2, AHNAK2, ELOA, ENSG00000225138, CCDC87, RPS13P4, MPC2, PYCARD-AS1, NEK11, PFN3, ZNF600, ENSG00000256206, CILP2, ITGAX,
POLD3, TCP11L2, CRK, ENSG00000233246, HGS, ENSG00000282907, MDC1, RABL2A, BFSP1, BCAR3, Z97205.2, ENSG00000259405, SLIRP-OT1, SLC38A12, MAP4K1, LINC02965, SNRPF, MAP3K4, SLC22A24, DET1, LAMA5-AS1, ENSG00000235332, LIMA1, ZNF564, LIME1,
AMHR2, NUDCD1, H3C9P, SCYL1, EXOC3L1, TENT5C-DT, ENSG00000260328, RRP1, ZFAND6, TRIP10, SEC14L5, CCDC159, SDHAP1, DNAJC9-AS1, MYL6, NRIP3-DT, MNMIP1, LINC02944, AC024361.3, PARVG, AC019254.1, AL512288.1, LINC03125, OXNAD1, TLE1,
AC009118.2, CHCHD2P1, LINC02213, CCDC9, TSTD2, SH3GL1, ZGRF1, ZMYND15, ENSG00000272933, ENSG00000225205, LINC01278, DNAAF9, MIF, PPP2R5B, NFE2L2, N4BP2L2, NCS1, MED13, AMPD2, MIIP, GHITM, RAB9B, ENSG00000269761, UNKL-AS1, ZNF582,
PSKH1, ZNF17, SLC48A1, IMPA2, TRAJ7, ENSG00000279369, LYPD6B, AL645941.1, FAM228B, SWT1, TOB2, TSC2, ABCC4, NAA38, MCF2L2P1, AL162591.2, MIR6825, TM4SF5, TMEM187, TRIM26, EAF2, EPM2AIP1, LBH, ENSG00000225442, ERCC6L2-AS1,
PROSER2, LINC02569, SNRPC, ZBTB7A, ENSG00000272741, BRF2, LTAP1, ENSG00000280035, AC022182.1, ENSG00000267147, FAM234A, PDE9A, DAP, CENPH, BACC1, ARHGAP31-AS1, STEAP1, LGR4-AS1, AGPAT4, STMN1, SLC27A5, TBC1D16, CATSPERQ, SEMA3F, QNG1,
SCMH1, SLC39A3, TIMM29, ENSG00000226510, GNAZ, ENSG00000275437, ASH1L, MADD, CDC42BPG, MRPL51, HEY1, ABCF2, AC005229.4, AXDND1, GAU1, AC079174.1, VBP1, IL6ST, GPRC5C, WDR3, DST, CD2BP2, AKAP17A, CNPY3, VPS13C,
PGC, MID1IP1, PDCD7, RBM12B, TAF6, ARID1B, ENSG00000281010, CCM2, FKBPL, GGACT, METTL14, WDR93, AC103952.1, UTP4, PHF12, LOC105376060, DDX52, TCEAL8, HSPB6, EVL, RPLP2, ENSG00000226659, ACVR1, ATOSA, ENSG00000250771,
SH3PXD2A, PEMT, IFITM2, ENSG00000178636, ENSG00000230955, DIXDC1, EVI2A, RIN3, SNX8, KLK8, PVR, ACCSL, MISP3, AC118755.2, PIK3R5-DT, MZT1, MYCBP2, ABLIM1, AC073050.1, TTL, S100A1, RNU6-169P, KCTD18, FAM219B, TTC28,
CWF19L2, USP36, RMI2, FAM171A2, FBXW7, ENSG00000239523, SCML1, HTRA3, GPS2P2, LEF1, R3HCC1L, SRCAP-AS1, LINC01504, C22orf46P, ENSG00000263020, ENSG00000217801, BEST1, MIR485, GABARAP, TCF7L2, SPAG9, DELEC1, TUBG2, GTF3C1, STX16-NPEPL1,
ENSG00000267280, ASH2L, GCSH, MED9, DPY19L2P4, SOCS6, EIF4A2, FFAR2, FTCDNL1, PARP6, PPP1R12C, MRPL46, EN2-DT, KLF16, AC005912.2, PTCH2, EXOC8, SNORD35B, NKX1-2, MYL5, ENSG00000260031, ARHGEF3, MTSS2, SEMA6B, LTBP3,
ZNF443, TBCC, NRBP1, ENSG00000223896, CALHM1, TMEM200B, RNU6-1158P, CD300A, HUS1, VPS54, ENSG00000224786, HMOX1, CEACAM5, PLEKHG5, RTRAF, SIPA1L3, PAF1, ARL6IP6, HAVCR2, ENSG00000260093, NRG2, DRC3, C19orf25, RNF26, ZNHIT2,
CCDC71, PRELID3A, MFAP1, GRHPR, MRPS9, SRP19, MYORG, BRAT1, AVL9, PDAP1, SCYL3, PA2G4, LUZP2, AC145285.6, MIR6891, RB1-DT, QTRT1, ETNK2, SFMBT2, SMAD4, HMGXB4, SELENOI, GTF3C6, WDR5B-DT, ENSG00000272853,
OSER1-DT, STK3, TEDC2-AS1, CPTP, TM9SF4, CETN3-AS1, TMEM147, GALNT2, CBLB, LINC02125, UBXN7, KCNQ2, MED10, CLASP1, GXYLT2, NDUFS3, SH2D3A, TMEM170B, TMA7, SUPT20H, ENSG00000270332, CWC22, DOK2, TUT1, BRMS1,
ENSG00000233531, CDKN2AIP, AL031705.1, ENSG00000255045, CRTC2, AP3M1, TMEM123-DT, ENSG00000279570, PRDX3, PLEKHA2, ENSG00000213160, NR1I3, LOC100287148, ZMYM6, METTL3, KCNE4, SAP30L, GUCY2C, UBE2E1, LINC00682, TRIM37, SHISA4, BCRP2, ENSG00000283332, AL158817.1,
LINC01116, ENSG00000280017, PDS5B, LIPE, PURB, ENSG00000263013, B3GNT8, SNORC, LINC03007, IGF1R, ACTL9, TSPAN31, ZFPM2, SNX32, TXNDC12, COPG1, CEP95, ENSG00000253688, TMF1, TMEM79, GPATCH1, RRS1, HTR5A, TMEM9, RANBP9,
KIF16B, CKM, ENSG00000259080, FUBP1, SEC11C, FLNC-AS1, DTNA, WDR62, LOC105370947, LATS2, XPO7, PTK7, ENSG00000232504, TMEM51-AS1, DNAJC1, MIR625, TOR1AIP2, UBAP1, UBE2V1P4, TUSC1, ARHGDIB, ARHGAP10, ENSG00000267396, CCSAP, MIR193BHG,
KLF4P1, EPDR1, SHE, SNX4, MMGT1, EPB41L4A, DISP3, CKLF-CMTM1, HLTF-AS1, C8orf58, SCAMP1-AS1, LARGE-AS1, ENSG00000252211, VPS33B, KYNU, DDX11L5, SLC35A3, PXK, FBXO46, C11orf98, NGLY1, UNC50, RAB28, PIK3CA-DT, CLCN5,
ENSG00000279382, TYW2, LOC124903667, F2R, AKR7A2, ENSG00000249898, ENSG00000280073, AC099343.2, MAP2K5, AC010761.6, DOCK1, SP100, MRPL45, QTMAN, TRMT1, NEK5, LMNB1, LINC03002, RPLP0, ECT2, BCL9L, NOP16, UPP1, ARFGAP1, ALDH1L1,
LCN2, KANSL1L, ENSG00000256164, AAMDC, ENSG00000237021, ZZZ3, SLC17A2, LINC01535, AC067751.1, MIA3, MAP2K4, TRIM13, U2SURP-AS1, IRGQ, SPHK1, LINC00886, NFILZ, EIF1B, ZNF266, NFS1, NPEPPS, NQO2, SELENOW, ENSG00000234336, KNSTRN,
INSL6, NUP93-DT, TOMM40, ZNF81, TFIP11, NCKIPSD, UVSSA, KCNS2, LPCAT4, RGMB, ACAD10, ENSG00000259349, ENSG00000273734, COX20, DDOST, EHD2, ALDH4A1, ENSG00000282278, MIR31HG, POLD4, ZNF524, PTPN6, SBF2-AS1, FAM8A1, C8orf48,
SOX6, AANAT, CRISPLD2, PRPF39, ENSG00000233396, DNAJB11, GRM5, RGS4, CPNE7, TMA7B, RN7SL30P, NSUN7, AL022328.1, MIR6081, DGKG, SMARCA4, AL592211.1, AC012615.1, AC092295.1, ZNF449, CAPG, SNAP23, B4GAT1, DNPEP, AC018358.1,
LOC105371240, TMEM107, TBL1X, LYPLA1, ENSG00000224505, SMG7-AS1, ENSG00000254678, SNX30, ARID4A, PEG3, ENSG00000239783, RAPGEF6, EYA2-AS1, UGGT2, LCN8, KLF6, LINC01395, ENSG00000278922, CAV2-DT, CCDC102A, GABARAPL2, RNU4ATAC14P, ENSG00000283117, SRPK3, LINC03023,
NFIC, DCAF7, SMARCB1, MAN2A1, NLN, ENSG00000257405, NOPCHAP1, ENSG00000270604, SCAF4, ANKRD22, ACTN1, AL442128.2, PLEKHM1, UGT3A2, GUSBP11, CRLF1, RNA5SP283, RNU6-899P, ABCD3, LOC124902923, LRP2BP, MED20, ENSG00000166848, CHMP1B2P, ARL15,
DLGAP1-AS6, ATP5MC3, RPS25, CLIP2, HSPBP1, NRGN, ACCS, SV2C, DHX38, FIP1L1, CSPG4P13, C22orf23, IGLV11-55, SPECC1-DT, GDI2, UBN1, IGFBP6, ABCA4, PCYOX1L, FHAD1, ENSG00000274562, CCDC88B, AURKA, HLA-F, SLC26A2,
ENSG00000226160, LEFTY2, QDPR, HPS1, ALDH1A3-AS1, TSLIG3B, ENSG00000256594, AQP3, TEP1, NR5A2, ENSG00000280778, RNU7-195P, TMEM69, ATP6V0E1, AC090115.1, DMAC2, ENSG00000267604, SCD, AP5Z1, COX6A2, MIR451B, ENSG00000233871, PRRG4, CLU, LOC105372430,
UQCRHL, ABHD8, TUT4, AC009779.5, RWDD2B, CIAO2A, GARRE1, RASA1, AKR1A1, B3GNT2, ICAM2, BRD2, FBXL14, ENSG00000254635, CBFA2T2, B4GALNT3, KNOP1, TUBA3FP, REV3L, AUH, CFAP410, ZNF782, HEATR5A, ENSG00000254010, NEGR1,
UIMC1, CLCN7, EGR3, RMRP, CCDC174, GBA2, CCDC77, BORCS5, ZNF827, LUZP1, AL139288.1, TSR2, ADD2, TTF1, MEGF9, C15orf61, COX17, RNF135, LARP7, CCDC112, ENSG00000277602, BRD3, AC009093.2, ENSG00000257129, ZNF668,
NUP107, PPP1R26, ZNF862, AC067750.1, GATD1-DT, PDE4B, PICALM, RPS5, LOC102723413, TIGIT, ZDHHC1, RPGRIP1, CD164, AC110769.1, RAB11FIP3, AP003068.3, MIR8064, ENSG00000254929, ANPEP, ING1, PRDM2, DEPDC7, AP003071.3, AL354956.1, RNF146,
AL449266.1, SCUBE1, GRSF1, TGIF2, CHST10, MFHAS1, RPL36AP48, NARF, LINC00485, INHBE, SEC62, ACE, ENSG00000259709, ORMDL2, ARL6, RBMX2, TRMT6, CENPN, ATP2C1, FNIP1, TBC1D2B, ATOSB, RPL21P122, SLC35F6, ENSG00000277830,
ZNF133, ANXA6, SUGT1, ENSG00000279422, ZNF75D, GRID2, RPS3AP18, SMC6, ENSG00000230313, RSPH4A, MXD4, LOC124902860, DYNC2I2, TBK1, RAB5C, LOC124905119, CAMSAP3, NDUFB1, GPR137C, ANXA4, RPL21, CDC25A, AC026803.2, HAPLN2, LOC105378482,
ECHDC1, POLR2L, ADGRV1, HOXC11, SPRING1, KAT6B, TEX14BP, LINC02739, ENSG00000220804, CHD1, MITD1, ENSG00000258924, AL033381.2, JAG1, PSMC1, ZNF696, ATIC, SPTSSB, UNC119, ENSG00000182912, NOLC1, STPG4, RPL21P119, ENSG00000257135, AC010761.5,
MECR, SH3BGR, GOLIM4, TMEM130, ARHGEF18, MYSM1, DESI1, SWSAP1, OSBP, FKBP9, ZBTB20, TRIM55, MFAP4, SLC30A5, NCAPG, ZNF778-DT, PRELID3B, RALYL, L1CAM, CDCA7L, AP000781.1, SLC14A1, ATP8A2, AC005779.2, AL136131.3,
RUFY1, SLC35E4, INSIG2, MIR1915, TPP1, CHIT1, GAL, LACTB2-AS1, RPL5P24, MIR411, LOC105373496, VPS13B, NDUFAF7, HIPK3, MT-TE, PDXDC1, TTC39A, PARD6A, TWF2-DT, PPIH, AAAS, AGK, ENSG00000280205, AC009961.1, LOC124900399,
DUSP2, COX10, BOLA1, MRPL30, NOC4L, TTC33, TMEM164, LRRC8E, MIR300, TEX15, ALDH16A1, KIF13A, ACTR1A, ENSG00000272273, BTN3A3, DNHD1, AL109976.1, LRRC23, SLC7A7, SFXN2, UBAP2, SNX25, NPR1, ANAPC4, UFM1,
HS2ST1, ENSG00000273155, SLC25A36, TMEM53, AQP10, MCU, RICTOR, HCFC2, GGA1, AC023302.1, ATR, STAT2, IPO9-AS1, RNU6-1149P, RBM28, SUGT1P4-STRA6LP-CCDC180, ENSG00000239985, TMEM266, ENSG00000213018, RAB35-AS1, ENSG00000238058, TMCC1-DT, HTR1A, CNDP1, RPS19BP1,
PIWIL4, FMC1, VIPAS39, EDRF1-DT, SNORD3J, IL1R2, PALMD, GLG1, HAPSTR2, NSD3, PDE4C, MIR4466, RNU6-797P, CPAMD8, EFCAB11, CDC14A, NDC80, PEAK3, STK38L, AL354836.1, DYNC1I2, AL353622.2, MCOLN1, DYNLT2B, AC002128.2,
CORO1A, CNRIP1, MYRF, TRIM2, NDUFAB1, SCN3B, MSH5, DROSHA, ENSG00000249240, PCDHGB1, ITLN2, NAB2, RRAGA, RFX4, C17orf100, APOL4, TPSG1, ENSG00000260729, NAMPT-AS1, ENOPH1, BORCS7, MRPS18C, TRIM7, ITGA7, ADD1,
LMNTD2, LRRC8A, TRIM52, RCVRN, MIR3143, HMGN5, SCN4A, RHEBL1, CEP128, HNRNPA1, PIK3CB, VPS25, LOC124902108, AC135050.5, RRM2B, TICAM1, NOTCH1, ENSG00000277103, CGN, CAPN14, ENSG00000248577, ENSG00000257052, GNL2, SF3B6, CDC37L1-DT,
PPARGC1B, ENSG00000225940, ZFP90, AKTIP, C8G, SH2D6, PPARD, NMNAT2, ALG13, EOLA2-DT, ZNF253, YBX3, ALAS2, EPHA10, LPCAT3, RNU6-920P, WASF3, ENSG00000282840, EPN3, C10orf55, ASF1A, LINC01840, LRFN4, STAG3, ATXN7L1,
PATL2, AC008764.6, AC100791.1, GPR37L1, ATRAID, EMSY-DT, JRK, MTIF2, LINC02851, ENSG00000259595, TRRAP, TCHP, BCL2L12, TTC14-DT, MIR4470, TF, RUVBL1, CYP4F11, CDH16, CACNB4, LOC105375903, VPS33A, MMP20-AS1, PLA2G12A, HSDL2,
SIRT7, SPIN2B, GPR6, SMC3, KCNK7, APOM, PTPMT1, AKAP11, APOC1, SHPK, SPATA1, PLAG1, ABCC13, TRAM1, MEIS1, AP001972.4, ENSG00000230555, SNIP1, BCAP29, RNU7-194P, SPESP1, H4C2, NKIRAS2, HSPBAP1, ENSG00000223734,
ALKBH7, LIN7B, GLRA1, RNU1-78P, RNU6-711P, HHATL-AS1, TEN1, SPTLC2, PKLR, AC013565.3, AC005920.3, CPLX1, MTUS2, ANKRD17-DT, ENSG00000279407, MEF2C, CYSTM1, SLC27A3, ENSG00000224897, EIF3G, ARL6IP4, NAPEPLD, ENSG00000233797, AC004156.1, ANP32A,
MEN1, FOXN3, SAP25, STXBP2, ABRACL, MIR4428, NME9, ZNF649-AS1, ENSG00000242736, UBR2, PHLDB3, ZDHHC8, RHBDL3, RPL31, GLTC1, SYNGR1, CSTB, RENBP, ABCF3, MIR661, ZYX, SIN3A, SIGLEC7, ENSG00000196605, BEX2,
MZF1, TEAD4, ENSG00000229717, AC245052.1, MTCH2, GLTP, GPR153, ENSG00000283352, CARF, SMYD5, GDF1, TSPAN18, RNF157, EBF3, PACRGL, SNRNP70, DAZAP2, OTUD5, LINC01690, CASC2, RN7SL784P, ENSG00000278773, AC010542.2, SLC51A, STARD13,
ST6GALNAC3, CCNP, MIR3196, AIMP2, CCT5, FAABTP, ENPP2, PTGES3L, SNORD55, NR1H3, NUP88, DIO2-AS1, ENSG00000260678, DUS3L, LRSAM1, TRIQK, STING1, VWA5A, AL451069.2, HOXB7, LINC01928, KRT8P12, AC078850.2, ENSG00000246627, TTLL12,
FBXO6, PRH1, ENSG00000270889, RBBP9, ATXN1, TNPO2, SMARCAD1, LOC124903100, H2BC9, TOMM20, AP002761.4, ADORA2B, PGCKA1, CHCHD7, ZSCAN20, CDC45, MIR4314, OPRD1, TAX1BP3, LINC02018, TMEM183A, PPFIBP2, CCNG2, NDST1, HAAO,
NCBP3, KRTAP5-7, DUT, MOGAT1, OTUB1, PLEKHG4, ENSG00000249599, ARPC2, HEY2, PDXDC2P-NPIPB14P, ENSG00000230952, C2, SCARB1, HSPA4L, SNORA13, ECE2, B4GALT5, GASK1A, SEPHS1, ENSG00000237879, MIR339, AC012511.1, BAG2, RAP1GAP2, CCDC117,
ENSG00000279227, LRATD2, BHLHE40-AS1, CKAP2, ENSG00000269473, FHL1P1, HMBS, ASGR1, SIDT2, STAT1, PIP5K1A, CIDEB, AC082651.4, NLRP10, AL392046.1, WDFY3, PLCD1, RPL18, TBC1D9B, KNL1, FBXO43, CGGBP1, ARPP19, RSL24D1, SCRN2,
ENSG00000227245, TRIP11, TMEM87A, ENSG00000226419, SPICE1, SNURF, ENSG00000282199, MED27, OASL2P, AC007686.3, SPATA13-AS1, C19orf12, SLC12A5, AC026401.1, BPIFB4, HEBP2, SFT2D2, ENSG00000229582, LDLRAD1, PITHD1, WASF2, CRTC3, TUBA1B, PARP15, ZNF691-DT,
ZNF692-DT, CDKN1B, PRIM2, STK24, ENSG00000270593, IFNAR2, GALNT7, MIR1267, CEP152, GSPT1, AL590787.1, ULBP1, ZFX, FABP9, MAP3K2, LRRC14, CHMP5, ALG2, RAD51AP1, SRGAP3-AS2, AL139161.1, DNALI1, MTNAP1, LIFR-AS1, PYGO1,
NUP42, OS9, OSER1, ALG9, PABIR2, RN7SL832P, PRNP, CASC11, BBS7, ZNF48, TSPAN33, TMTC3, H2BC4, PXN-AS1, AC010997.2, CDHR3, AL133320.2, PCOLCE-AS1, PTOV1-AS1, SERGEF, FTO, PPP3CB-AS1, CTTNBP2, ADORA2A-AS1, ZNF506,
CNBP, TMEM72-AS1, AL121672.3, KCNH3, PFKFB2, AC104506.1, ENSG00000250222, ENSG00000279613, GRB10, HERC5, UQCRFS1-DT, ERICH1, ANKRD61, CENPBD1P, MYG1, NR1D1, AC007448.3, AC097641.2, ENSG00000151327, CLDN16, ENSG00000237276, POLR3C, ENSG00000231840, NBEA, AL158835.2,
ATXN2L, TLDC2, MAPK9, NECAB2, POMT2, GPR137B, MAL2, MYB, ENSG00000268107, AHRR, ESAM-AS1, MUC12, AL009181.1, HLA-DPB1, KIF9, ENSG00000231550, ENSG00000176998, ELOB, HS1BP3-IT1, BBS2, CREBRF, ALDH9A1, ENSG00000275981, PSCA, ERCC8,
PDLIM7, MIR584, B9D2, PGAP3, NUP35, SLC35C1, ENSG00000237786, ALDH6A1, FAM193B, COPS5P2, ZNF511, CELF5, LEO1, AC084018.1, AC022706.1, CHEK2, PI4KB, AC023790.2, AC068389.2, PGLS-DT, CTSZ, FAM241B, CPS1, ENSG00000272384, RIBC1,
AL132655.2, AL355001.2, ENSG00000267144, SLC29A3, ENSG00000251537, LY75, ENSG00000255872, AC005828.4, WDPCP, AC091212.1, UBE2D1, LOC101929609, PDIA6, GLCE, HS3ST3A1, RAP2B, TTC17, ZWINT, B3GLCT, MBD6, AP001267.2, NPHP3-AS1, KCNS3, WBP2NL, HASPIN,
FAM135A, CAMK2N1, LRIG1, MTERF1, CLGN, PLD4, GSN, MMAB, COMMD2, LENEP, AC245014.3, CAMKMT, PLAT, DNAJA4-DT, ZNF808, CRYGN, AGAP4, COG8, ULK3, CHRNB1, YWHAQ, CDK6, GLB1, KIF3A, NCOA3,
VPS51, ACSL4, CEP83-DT, RSBN1, IL1R1, ZBTB37, SLC2A10, SHLD3, PPP1R8, GRK3, LPP-AS2, ITGA4, CBLN2, ZNF57, NRSN2-AS1, CHCHD1, DXO, NABP2, PTBP2, ENSG00000266256, MBOAT7, ACTR2, ZNF365, ZNF550, MIR27A,
ITPKA, AL513314.1, FTCD, SATB1, GARS1, SLC30A1, CDH13-AS2, ENSG00000279988, SZT2, EBF1, ADHFE1, IRF5, ADSS2, FAR1, EFCAB14-AS1, AC112907.1, VPS28, HCCS-DT, CCT2, ENSG00000260000, ENSG00000269516, ZIC3, RDH10-AS1, BEGAIN, DENND1C,
AL365436.2, EIF1, RPA1, AC011455.1, GAA, WDR18, ACTR3B, PPT2, MIR1302-3, LRP5L, NR3C1P1, DECR2, NDFIP2, CIDECP1, ENSG00000196741, ACER2, S100PBP, RPL26, MLXIP, MPZ, AC005759.1, AC068831.6, ENSG00000267416, NUMA1, CEP170,
URGCP, PSMC6, ENSG00000233008, CEP295, FUT6, MYL6B, DNA2, ABCB6, IL12B, ANKRD40, TMCO1, MEPCE, ZNF678, ENSG00000279879, LOC124901355, SNCA, MYCBP2-AS1, PHF5A, PAPOLG, ACTR6, STAU1, ENSG00000259251, NHLRC4, MUC12-AS1, AC111182.1,
CC2D2A, ENSG00000225216, MROH5, ARL5A, AC126177.8, MIR3190, ITSN1, MAFF, LGI4, DCUN1D5, ZNF384, DENND5B, VMA22, POLR1E, AC010333.3, GRM8, ENSG00000280607, SC5D, DGUOK, ATP5PD, TTC3, BRI3BP, SNORD59A, RNF103, ENSG00000226912,
PPM1H, ENSG00000238094, MIR3202-1, ENSG00000213999, CHRM4, ENSG00000262703, NFXL1, ENSG00000280734, MAPKAPK5-AS1, LMBRD2, TMEM132E-DT, PJA1, TNFRSF19, PITX1, LOC101927661, COP1, ENSG00000267699, LINC02772, LARP4B-DT, SNHG15, GORAB-AS1, ENSG00000258051, NR2F2, APTX, ENSG00000225650,
PCF11, LAMTOR5-AS1, CARS1, FBXL13, ATG16L2, ZSCAN16, F2, CCDC127, MERTK, GLRX2, ARHGEF28, NEK10, ARMC9, ENSG00000261242, ENSG00000279886, ARG2, KPNA6, RBBP6, TXLNG, SIRAL2, ENSG00000260123, ENSG00000203647, RN7SL521P, LINC01258, KDM5B,
RRP9, MFGE8, MOCS2, AC015813.1, TMEM126B, BCAM, NMRK2, KLHL26, BLTP2, SOX2, AP001107.3, AC087521.3, ADPRM, ENSG00000255517, DPF1, ENSG00000257953, PLA2G4D, FZD1, MIR130AHG, ITM2C, CDC16, MB, LRRC15, TBC1D2, PRAG1,
MIR378A, AC097724.1, GALNT8, DNASE1L3, ENSG00000280186, YARS2, SLC5A2, THBS3, HSPA6, OGFR-AS1, PSMB9, PARD3, RPUSD3, HMGN1, RAB11FIP5, NEUROD1, SLC44A4, UNG, TMUB1, ITGB4, TMEM165, FGD6, MIR6762, PRM2, TBCD,
AFAP1, EXOC5, FAM47E, GARIN5A, HLA-DMA, OBSL1, HS3ST3B1, C1D, ENSG00000264488, ENSG00000253669, ENSG00000268869, ARMH3, ENSG00000251279, ZNF816-ZNF321P, H4C13, PLCB4, LOC101929408, TMEM223, SLCO4A1, MRPS34, SNHG32, ORC3, RPS6KA5, NR4A1AS, OSBPL9,
CNTN1, PTGR2, PUM1, PLAUR, ENSG00000260395, ANKRD55, AC017100.1, MOB3B, IPPK, DYDC1, SMIM29, AC022113.1, ODAD3, UBQLN1-AS1, CPEB3, SMIM10, TPCN2, ATP8B3, ENSG00000264772, VIM, ENSG00000275406, ENSG00000230866, ANO9, CFAP276, NUB1,
CCDC43, HNRNPA2B1, SMAD1, ENSG00000234062, RNA5SP18, KCNC1, TRIAP1, DGCR2, ADAT1, FAM76A, UQCRB, USP28, NEK3, WRAP73, SAMD4B, MGAT5, NEU3, ENSG00000258957, AL035252.3, ENSG00000272259, AP2S1, SMAD3, ATP5MJ, TAGAP, DPY19L1,
ENSG00000264070, GALNT1, CTNNBL1, SNRPD2, ANKRD42-DT, PAFAH1B2, RBM10, MTERF3, DNAJC24, ENSG00000171570, EMC4, ERICH6, RIOK3, ZNF239, EPC1, ENSG00000248884, AC027449.1, ZNF606, ABHD14B, DIS3, ZNF708, ARIH1, SLFNL1, CABP7-DT, ARHGEF15,
CNOT8, SPARC, LRRC71, TRIM67, AC087392.5, ADNP, KDM5A, AC087239.1, HCG20, ENSG00000253720, PRSS12, RNA5SP155, ENSG00000177418, SLC38A1, AC019197.1, TAF4, TCF25, TRO, ENSG00000261071, TRIM24, LOC100418888, REX1BD, WDR53, PRLR, L3HYPDH,
H2BC17, VESTAR, LAYN, NDUFA6-DT, ENSG00000267532, EXOC6, AL050403.2, NQO1, PRSS41, MICAL1, ZNF267, TNS2, DERL3, PTCD1, MSRB3, SMC4, SNX2, ACAD11, LOC284798, MKLN1, BBX, COX7A2, RAI1, KDM7A-DT, TCF12,
TRIM46, SIT1, POLG-DT, DUSP5, HEXD, MXD3, ENSG00000251374, STX17, SYF2, ZNF736, NR3C1, MIR4733HG, ENSG00000261423, FBH1, NRXN3, ENSG00000258256, RNU6-800P, ENSG00000248587, PIM3, MT2A, AGO4, LMF2, BLOC1S2, RBSN, KPTN,
UBR3, PEX39, LINC02412, AC114730.1, SNAP91, ENSG00000214189, OSGEP, BRF1, ZNF583, LOC112268176, ZNF70, DORIP1, TMCC3, SNX33, NLE1, ENSG00000232480, ARHGAP19, ENSG00000245694, GRN, PHLDB1, CH25H, ENSG00000267570, ENSG00000279588, SHC1, PLK1,
AP001160.3, AC093702.1, LINC01962, ENSG00000272662, APBB2, ENSG00000226747, SPINDOC, SAV1, KIT, ZNF408, POLRMT, SLC26A8, RHPN1, KPNA4, SNORD114-23, ACY1, JMJD7-PLA2G4B, CIBAR1P2, ZYG11A, TUBGCP2, USP11, CDC40, ZNF26, COMT, TRIB1,
ABCC10, ENSG00000228201, SRSF6, TBC1D20, ENSG00000273015, GDE1, ZNF785, NUP98, ELL, SSH2, AC010654.1, ALOX15, RRP1B, PKD1L2, CRYGD, AP002893.1, AL137784.2, ENSG00000234509, HMGB3, ZNF740, ACVR1B, AL161756.1, AMIGO3, ENSG00000260173, MIF4GD,
TMEM138, LOC102723566, GNA11, TIA1, CRYBG3, ZBTB11, ENSG00000273433, SLC18A2, GOLGA7, CRKL, EML3, FANCD2, SCARA3, ENSG00000260498, MXI1, PAEPP1, ENSG00000204110, AL133329.1, NIM1K, AC100871.2, OCLN, RYR3, TM4SF4, ESCO2, RTTN,
ENSG00000231547, CCDC86, MTRF1L, ARHGAP1, AL928921.1, ENSG00000234928, NPB, SYN1, ZNF624, IBTK, NSMAF, CUX1, ABL2, RANBP10, HDIP1, ENSG00000228327, MRTO4, HBZP1, PDCD6, FEM1C, MCCC2, OXSM, SYNDIG1L, ENSG00000236217, TRMU,
ADPRH, PDHB, CYTH1, ZBTB40, RBM26, MED22, ARMCX6, COBLL1, AC021818.1, AC005332.1, BPIFA2, LAMP2, AAGAB, OFD1, NDUFV3, SEPHS1P6, IPO13, ENSG00000258633, MAPK1, THBS1, UBFD1, MIR1250, MYEF2, MPZL2, MIR5696,
SUCO, NHSL3, ENSG00000269590, SPNS1, DAPK2, MAP4K2, KCTD21, USP20, ECT2L, C5AR1, UQCR11, TMEM144, AVEN, NISCH, TMTC2, UTP25, DGCR8, RNVU1-26, SRSF4, KANSL3, LRRC75A, GTF2A1, P4HA1, ENSG00000262728, FGF22,
ENSG00000272556, PPP1R42, ANO8, MGC16275, MYLIP, GCAT, CLPTM1L, RNF152, LOC124900192, ENSG00000267740, OTUD7B, YIPF1, ATAT1, SERINC5, MRPL20, LOC105374796, ENSG00000236164, BABAM2, COL6A4P1, LIN54, ENSG00000278334, TM2D1, ENSG00000256646, ZNF516, FZD6,
SLC12A9-AS1, RNPEP, AC245884.8, MIR6846, ITGA5, ENSG00000261717, MIR6504, NKX2-3, LOC101928708, ENSG00000278454, ARL8B, TUBGCP6, TAFA2, GIPC2, ENSG00000228293, SYT6, TMC6, ENSG00000213888, EXT1, HIGD2A, NAA80, AL136141.1, CD47, BCYRN1, AL022313.2,
TTLL13, RPS26, ETV3, ZNF101, CROCCP2, GNPDA2, RRM1, DLL4, LOC100289230, SEC23IP, PRORSD1P, CNST, VIRMA-DT, TJP3, ASIC3, MED8
